# generation of precursor metabolites and energy

Organism: Gallus gallus
Source: Gene Ontology annotations
Aspect: biological process
Evidence codes: IEA electronic annotation

The chemical reactions and pathways resulting in the formation of precursor metabolites, substances from which energy is derived, and any process involved in the liberation of energy from these substances.

Genes annotated directly: involved in, IEA (6):
- ACOX1 (acyl-CoA oxidase 1)
- DHTKD1 (dehydrogenase E1 and transketolase domain containing 1)
- ENPP1 (ectonucleotide pyrophosphatase/phosphodiesterase 1)
- NNT (nicotinamide nucleotide transhydrogenase)
- POMC (proopiomelanocortin)
- RBKS (ribokinase)

Further genes annotated to more specific terms (178):
A0A1L1RQ94, A0A3Q3AUQ1, A0A8V0YFA0, A0A8V0ZUL9, ACO2, ADPGK, AGL, AIFM2, ALDH1L2, ALDOA, ALDOB, ALDOC, ATG2A, ATG3, ATP5B, ATP5C1, ATP5D, ATP5H, ATP5J2, ATP5L, ATP5O, ATP5PB, BLOC1S1, BPGM, C2orf69,
CHCHD5, COQ10A, COQ10B, COX1, COX4I1, COX5A, COX5B, COX6A1, COX6C, COX7A2, COX7A2L, COX7B, COX7C, COX8A, CS, CYCS, CYTB, DLAT, DLD, DLST, ENO1, ENO2, ENO3, ENO4, ENOX2,
EPM2A, ETFDH, FAM210B, FDX1, FDX1B, FH, GAA, GABARAPL1, GAPDH, GBE1, GCK, GINS4, GPI, GYG1, GYG2, GYS2, H6PD, HK1, HK2, HK3, HKDC1, IDH1, IDH2, IDH3A, IDH3B,
L2HGDH, LDHA, LDHB, LEP, LOC107050964, MDH1B, MDH2, MFN2, MRPS36, MT-ATP6, MT-CO1, MT-CO2, MT-CO3, MT-CYB, MT-ND1, MT-ND2, MT-ND3, MT-ND4, MT-ND4L, MT-ND5, MT-ND6, MTFR1, MTFR1L, MTFR2, MTNAP1,
ND2, ND5, NDOR1, NDUFA10, NDUFA11, NDUFA5, NDUFA8, NDUFB2, NDUFB3, NDUFB6, NDUFB8, NDUFB9, NDUFC2, NDUFS1, NDUFS2, NDUFS3, NDUFS4, NDUFS6, NDUFS7, NDUFS8, NDUFV1, NDUFV2, NDUFV3, NHLRC1, NR1D1,
NR4A3, OGDH, OGDHL, PDHA2, PDHB, PDHX, PFKFB2, PFKL, PFKM, PFKP, PGAM1, PGD, PGK2, PGLS, PHKA1, PHKA2, PHKB, PHKG1, PKLR, PM20D1, PPP1R3C, PRKAG2, PRPS2, PYGB, PYGL,
RB1CC1, RPEL1, RPIA, SDHA, SDHAF4, SDHB, SDHC, SDHD, SHPK, SIRT3, STBD1, STOML2, SUCLA2, SUCLG1, SUCLG2, TALDO1, TKT, TPI1, UGP2, UQCR10, UQCR11, UQCRB, UQCRFS1, UQCRHL, UQCRQ,
VPS54, WDR45B, WIPI2

Identifier: GO:0006091
Parent terms: is a metabolic process
Child terms with annotated genes: glycolytic process (24); NADPH regeneration (12); pentose-phosphate shunt, non-oxidative branch (4); energy derivation by oxidation of organic compounds (163); electron transport chain (69)
